# mmu-miR-8114

Organism: Mus musculus
Source: DIANA-TarBase v9

Targets supported by HITS-CLIP (10):
- Abca1 (ATP-binding cassette, sub-family A member 1)
- Ago2 (argonaute RISC catalytic subunit 2)
- Chuk (conserved helix-loop-helix ubiquitous kinase)
- Dhx15 (DEAH-box helicase 15)
- Erbin (Erbb2 interacting protein)
- Frs2 (fibroblast growth factor receptor substrate 2)
- Mdfic (MyoD family inhibitor domain containing)
- Rap1gds1 (RAP1, GTP-GDP dissociation stimulator 1)
- Tln1 (talin 1)
- Wsb1 (WD repeat and SOCS box-containing 1)
